# neuro2a

Organism: Mus musculus
Source: Enrichr library Mouse Gene Atlas
Set type: genes expressed above or below average in a tissue or tissue sample
Resource: http://biogps.org/downloads/

Genes (425):
1500009L16Rik, 1700048O20Rik, 1700066C05Rik, 1700086O06Rik, 2410006H16Rik, 2410124H12Rik, 2610005L07Rik, 2700079J08Rik, 2810004I08Rik, 3930402G23Rik, 4921517D16Rik, 4930444E06Rik, 4930448N21Rik, 5330431K02Rik, 5730437C12Rik, 5830408B19Rik, 6820431F20Rik, 8030474K03Rik, 9430015G10Rik, 9430087N24Rik, A030007N12Rik, A730062M13Rik, AB041806, Abhd18, Acsl4,
Adat1, Adcyap1r1, Agfg1, Agk, Agpat5, AI597479, Akt3, Alk, Amz2, Anapc16, Ano8, Apex2, Aprt, Arl14ep, Armc6, Arvcf, Asns, Asz1, Atf4, Atpsckmt, AU015619, AU040320, Avl9, Baiap2l1, BC003267,
BC066028, BC068281, BC088983, Bend4, Bivm, Bok, C1ql1, C230014O12Rik, Cbfa2t2, Cbx2, Cbx7, Cbx8, Ccl25, Ccnh, Cct7, Cdc16, Cdk1, Cdkl2, Cdkl3, Cdr2l, Cenatac, Cenpf, Cenpw, Cep41, Chrna3,
Ciapin1, Clcn6, Clvs1, Cnot7, Cntn3, Cox5b, Cplane2, Crmp1, Csnk1d, Csnk1e, Cux1, Cyp51, D10Ertd755e, D16Ertd6e, D2Ertd173e, Dcakd, Ddah2, Ddit4, Defb42, Dhdds, Dimt1, Dkk1, Dock4, Dpysl3, Dusp4,
Dusp6, E2f1, Efcab11, Efna5, Eftud2, Eif3d, Elavl1, Elavl2, Elavl4, Emid1, Enc1, Eprs1, Ercc8, Etv2, Etv4, Exosc4, Fam181b, Fam199x, Fam20b, Fam78b, Fancd2, Fbln1, Fbxl20, Fbxo3, Fbxo42,
Fjx1, Flywch2, Foxd1, Foxk2, Foxo3, Fsaf1, Fzd3, Galk1, Gars1, Gemin8, Get4, Ggt7, Glce, Gm3716, Gm4924, Gm5113, Gm8267, Gm9900, Got2, Gtf2e2, Gtf2h2, Gtpbp4, H1f0, H1f10, H60a,
Hand2, Hcfc2, Hdac2, Hdgfl3, Helz, Hinfp, Hlx, Hmgcr, Hmx2, Hnrnpa1, Hps4, Hsd17b7, Huwe1, Hyou1, Ints7, Irs2, Islr2, Jmjd6, Kansl1, Kcnn3, Kcnq2, Klhdc10, Kras, Lats1, Ldah,
Leprotl1, Lhfpl5, Lin28a, Lin28b, Lmo1, LOC100502736, LOC100503083, LOC228025, LOC676974, Lrp11, Lrr1, Lrrc14, Lsm1, Lsm11, Lsm4, Lss, Ltv1, Maco1, Magea13, Magea5, Man1b1, Map1b, Mapk8, Mars1, Pcm1,
Mblac2, Mcm8, Mcrs1, Med14, Med30, Mef2b, Mest, Mettl13, Micall2, Micos10, Mier2, Miip, Mipol1, Mkrn3, Mpg, Mrpl23, Mrpl58, Mrps9, Mrto4, Mthfd2, Mtor, Mtrr, Mvd, Myh3, Naa38,
Nabp2, Nap1l1, Ncaph2, Nlrp4c, Noa1, Noct, Nol12, Nopchap1, Npas1, Nphp4, Nsl1, Ntmt1, Nudc, Nudcd1, Nup107, Nup205, Nxf3, Nxf7, Olfml2a, Or4c3d, Osbpl6, Pafah1b3, Parl, Pcbp3, Pcdhb11,
Pcmt1, Pdss1, Pelo, Pfdn4, Pfkp, Phf21b, Phox2a, Phox2b, Pi16, Pkmyt1, Pla2g2e, Plcxd3, Pmvk, Pnma5, Pnpt1, Poc5, Pold2, Ppp1r36dn, Ppp1r8, Ppp5c, Prim1, Prima1, Prkar1a, Prph, Prps1,
Prss41, Prtg, Prune2, Psmg2, Psph, Pgf, Ptpru, Pvt1, Rab3c, Rabggtb, Racgap1, Rad17, Rad18, Rai1, Reps1, Ret, Rev3l, Rhox2a, Rhox5, Rims3, Rita1, Rnf187, Rpa3, Rpl22, Rps25,
Rufy2, Rwdd3, S100pbp, Samd5, Sap30l, Sapcd2, Sarm1, Saxo6, Scd2, Sctr, Scyl2, Sdf4, Sec61a2, Septin10, Setd5, Shbg, Shprh, Slc16a3, Slc19a1, Slc1a4, Slc25a33, Slc4a8, Slc7a14, Slc7a1, Slc7a3, Slc7a5,
Slit3, Slx1b, Smad2, Smad9, Smc1a, Smg6, Snhg12, Snhg7, Sohlh2, Sox11, Sox4, Sp6, Spry4, Srebf2, Srgap3, Srrm4, Srsf10, Ssu72, Stard4, Stc2, Stmn1, Stox2, Suv39h2, Sv2c, Syn2,
Syt6, Tardbp, Tbc1d31, Tbpl1, Tbx20, Tdg, Tdrkh, Tex13b, Thsd7a, Tial1, Timm50, Tlk2, Tm9sf5, Tmco5a, Tmem108, Tmem129, Tmem209, Tmem74, Tmtc2, Tnrc6c, Tpgs1, Tph2, Trappc11, Trim44, Trio,
Trnau1ap, Troap, Tsen15, Tsfm, Tspan18, Tub, Tubg1, Ube2t, Ubqln2, Ubxn10, Uck2, Unc5c, Unk, Vangl2, Vat1l, Vax2, Vgf, Vmn1r148, Vmn1r40, Wdr4, Wdr54, Wipi1, Wwox, Xkr5, Xpot,
Yaf2, Ydjc, Zfas1, Zfp133-ps, Zfp157, Zfp264, Zfp277, Zfp28, Zfp287, Zfp358, Zfp397, Zfp423, Zfp575, Zfp580, Zfp593, Zfp606, Zfp644, Zfp647, Zfp664, Zfp81, Zfp867, Zfp938, Zkscan17, Zrsr2
